GOBP_HEAT_ACCLIMATION
Homo sapiens, MSigDB 2026.2.Hs, GO biological process

heat acclimation

Exact source: GO:0010286

Members (5):
- HSBP1 (heat shock factor binding protein 1)
- HSBP1L1 (heat shock factor binding protein 1 like 1)
- HSPA1A (heat shock protein family A (Hsp70) member 1A)
- HSPA1B (heat shock protein family A (Hsp70) member 1B)
- RBBP7 (RB binding protein 7, chromatin remodeling factor)
